# CREB3 (cAMP responsive element binding protein 3)

Organism: Homo sapiens
Source: ChEA3 tissue library, circulatory
Content: genes co-expressed with the factor in samples of this tissue

Co-expressed genes (300):
SWI5 C1orf122 GMPPA TMED9 YIF1A ICAM3 RABAC1 MYDGF DNAAF8 TMED3 TCTA PI4K2A FAM174A PIGV EMC7 PRDX4 FXR2 YKT6 TUBB2A SCYL1 MAEA TADA3 RTL8C ANXA6 SPRYD3
TNFRSF12A STYXL1 PHF23 ZDHHC16 DCTN3 C11orf24 PPP2R5B ULBP2 CKAP4 PLPPR2 POFUT2 SELENOM SLC35B2 PREB MAPRE3 B4GALT7 RCN3 DOK4 KDELR3 ALG3 TPM2 SIL1 SLC35C1 GOSR2 YIF1B
VKORC1 ALDOA TM9SF1 SYDE1 UBE2Z RRAGA AP2M1 NCDN JOSD2 ASPHD1 P4HB MMP14 FDX2 CCDC107 BRSK1 IFI27L1 SCARF2 SLC39A7 ARF4 METTL23 POLD4 TSPO TBL2 ZNF668 TMEM141
RIC8A ELOF1 FKBP10 IFI27L2 AMPD2 CBR1 ATP6V1H SH3BP5L NDUFAF3 WSB2 ERGIC1 PYCR1 TAX1BP3 ADIPOR1 RABGGTA RAB3A STUB1 MEA1 UROS PCBP4 CHLSN RP11-73M18.2 MAGED1 MLX BET1L
ASCC2 FTSJ1 B4GALT2 DRAP1 SHB SDSL COPE GDI1 TPD52L2 PPIB VPS25 FNDC4 SRXN1 RRAS C11orf68 SLC39A13 MMP17 CYB5R1 NCLN GIPC1 ATOSB LASP1 DEGS1 PSMD8 MPV17L2
UFSP1 CHID1 ANXA5 CDKN2A PRAF2 CCDC87 LARP6 FOXD1 RAB32 AVEN AGPAT1 LGALS1 FNTB CUTA PLIN3 MPG SLC16A3 RNF25 MED8 SEC14L2 LRPAP1 CHPF2 CCNQ FLYWCH2 SERINC2
SIGMAR1 TRAPPC1 CERCAM CD151 FAM86DP DHRSX KCTD11 DDRGK1 CDC42EP2 TMEM115 IFT43 B3GAT3 RUSC2 S100A11 SLC25A11 C12orf75 FAH SACK1G DGUOK SEC61A1 SPOCD1 MAN1B1 ANKRD34A UCHL1 ZDHHC9
PIK3R2 PDZD11 SNAPC2 DPCD KCTD5 ABCD1 AP2A1 COPS7A ORMDL3 MAP2K1 CD99L2 SHISA4 MMP24OS IPO13 LAMTOR1 TRPV2 POFUT1 FEZ1 SRM WDR1 TGFBR3L SLC38A12 BLOC1S4 CENPBD2P NT5C
IQSEC2 RUSF1 MAGEE1 CCIN ATP6V1E1 NAT9 ERCC2 OR7E38P RP11-453E17.3 CDIPT TWF2 SMPD1 HDAC11 PITPNM1 DEXI SLC25A38 MGAT1 TFG DRP2 EMP3 LMF2 HPS6 GARS1 FARSA GPANK1
FADD ETHE1 RGS4 TMED1 TRADD PLOD1 TMEM256-PLSCR3 GBA1 NPRL2 MAP2K3 TRIP6 NDUFC2 PARP3 RNF181 PDLIM7 SH3BGRL3 YIPF3 RNF187 AGPAT2 TMEM230 LRP10 ISOC2 DAD1 ILK TMEM234
AP1S1 MRPL24 TBC1D10A PHLDA3 TMEM9B LIN37 KCTD17 AP2S1 ASB1 NDUFB7 EFEMP2 MRPL43 GALNT2 DOK1 DHPS MICAL1 LRRC73 PLOD3 TSPAN4 RNF185 ATP6V1D CDK5 PPDPF NOL6 RTN2
ARFGAP1 APMAP COPZ2 GPAA1 FKBP8 HAX1 SEC13 TOR1A MAGED4B GBF1 WDR88 VSTM2L RAB11FIP5 IGSF8 P3H4 FAM86EP GFUS NDUFA11 ZNF497 EPDR1 UXS1 ZFPL1 SDF4 C1orf53 TNIP1
